Disease: immunodeficiency 47
Species: Mus musculus
Database: Alliance of Genome Resources disease annotations
Description: A primary immunodeficiency disease characterized by liver dysfunction, recurrent bacterial infections, hypogammaglobulinemia, and defective glycosylation of serum proteins that has material basis in hemizygous mutation in the ATP6AP1 gene on chromosome Xq28.
Identifier: DOID:0112002
Synonyms: ATP6AP1-RELATED DISORDER; CDG2S; CDG IIs; CDGIIs; congenital disorder of glycosylation, type IIs; IMD47
Parent terms: is a congenital disorder of glycosylation type II; is a X-linked recessive disease; is a primary immunodeficiency disease
Evidence codes: IEA electronic annotation

Associated genes (1):
- Atp6ap1 (ATPase, H+ transporting, lysosomal accessory protein 1): implicated via orthology, IEA based on ATP6AP1 (Hsa)
